Organism: Homo sapiens
Source: miEAA, NPInter mature

microRNAs (10):
hsa-miR-1287-5p hsa-miR-129-2-3p hsa-miR-1290 hsa-miR-224-3p hsa-miR-29a-3p hsa-miR-29b-2-5p hsa-miR-4320 hsa-miR-522-3p hsa-miR-581 hsa-miR-599

microRNA set: EMP2
